Organism: Mus musculus
Source: TFLink, small- and large-scale evidence (part 2 of 3)

Targets, continued:
Gm10762, Gm10775, Gm10845, Gm10941, Gm10961, Gm11034, Gm11149, Gm11627, Gm12185, Gm13090, Gm13889, Gm15217, Gm1553, Gm16181, Gm17402, Gm19426, Gm20390, Gm20431, Gm20521, Gm20662, Gm21974, Gm21985, Gm21992, Gm266, Gm26920,
Gm27029, Gm28042, Gm28047, Gm28051, Gm28308, Gm28778, Gm29394, Gm29427, Gm29609, Gm2a, Gm3164, Gm3248, Gm3336, Gm3411, Gm3625, Gm3667, Gm37240, Gm37988, Gm42878, Gm43517, Gm43720, Gm49486, Gm5113, Gm525, Gm5447,
Gm5464, Gm5468, Gm5475, Gm5617, Gm7008, Gm8108, Gm8281, Gm9776, Gm9821, Gm9903, Gm9925, Gm9945, Gm9949, Gm9955, Gm9958, Gmds, Gmeb1, Gmfb, Gmppa, Gmppb, Gna12, Gna15, Gnai1, Gnai2, Gnao1,
Gnas, Gnb1, Gnb1l, Gnb2, Gnb3, Gnb4, Gne, Gng10, Gng13, Gng2, Gng5, Gng7, Gng8, Gngt2, Gnl1, Gnl3, Gnmt, Gnpat, Gnpnat1, Gnptab, Gnptg, Gns, Golga1, Golga2, Golga4,
Golga5, Golga7, Golgb1, Golim4, Golm1, Golt1b, Gon7, Gorab, Gorasp1, Gorasp2, Gosr2, Gpaa1, Gpalpp1, Gpat2, Gpat3, Gpatch1, Gpatch11, Gpatch2, Gpatch2l, Gpc1, Gpc2, Gpc4, Gpcpd1, Gpd1l, Gpd2,
Gphn, Gpm6b, Gpn1, Gpn3, Gpr101, Gpr107, Gpr12, Gpr137, Gpr137c, Gpr139, Gpr155, Gpr156, Gpr160, Gpr162, Gpr173, Gpr176, Gpr180, Gpr20, Gpr37, Gpr4, Gpr68, Gpr75, Gpr85, Gprasp2, Gprasp3,
Gprc5a, Gprc5c, Gprin1, Gprin3, Gps1, Gps2, Gpsm1, Gpsm2, Gpx4, Gpx7, Gramd1a, Gramd1b, Gramd2a, Gramd2b, Grb10, Grb14, Grcc10, Greb1, Grem1, Grhl1, Grhl3, Grhpr, Gria2, Gria3, Gria4,
Grid1, Grid2ip, Grik2, Grik3, Grin1, Grin2b, Grin2c, Grin3b, Grina, Grip1, Grip2, Grk3, Grk4, Grm2, Grm3, Grm7, Grm8, Grsf1, Grtp1, Gsap, Gscdt, Gse1, Gskip, Gsn, Gss,
Gstcd, Gstm5, Gsto2, Gstp1, Gstt1, Gstt2, Gstt3, Gstz1, Gtf2a1, Gtf2a2, Gtf2b, Gtf2e2, Gtf2h1, Gtf2h2, Gtf2h3, Gtf2h5, Gtf2i, Gtf2ird1, Gtf2ird2, Gtf3c2, Gtf3c3, Gtf3c4, Gtf3c5, Gtf3c6, Gtpbp10,
Gtpbp3, Gtpbp4, Gtpbp6, Gtse1, Gtsf1, Gucd1, Gucy1a2, Guf1, Gusb, Gyg1, Gypc, Gys1, Gys2, Gzf1, H2-K1, H2ab1, H2ac1, H2ac11, H2ac13, H2ac18, H2ac22, H2ac23, H2ac4, H2ac6, H2ac7,
H2ac8, H2az1, H2az2, H2bc7, H3-3a, H3c1, H3c2, H4c1, Hacd4, Hace1, Hacl1, Hadh, Hand1, Hap1, Hapln4, Harbi1, Hars1, Has3, Haus1, Haus2, Haus3, Haus7, Haus8, Havcr1, Hbegf,
Hbp1, Hbs1l, Hccs, Hcfc1, Hck, Hcls1, Hcn3, Hcrtr1, Hdac1, Hdac11, Hddc2, Hddc3, Hdgf, Hdgfl3, Hdhd2, Hdhd5, Hdlbp, Heatr5a, Heatr5b, Heatr6, Hebp1, Hectd2, Hecw2, Helz, Hemk2,
Henmt1, Herc1, Herc2, Herc3, Hes1, Hes2, Hes6, Hexa, Hexd, Hey2, Heyl, Hfm1, Hgs, Hhat, Hhex, Hhip, Hhipl1, Hibch, Hid1, Hif3a, Hikeshi, Hilpda, Hinfp, Hint2, Hint3,
Hip1, Hip1r, Hipk1, Hist1h2ap, Hivep2, Hivep3, Hjurp, Hk2, Hkdc1, Hlcs, Hlf, Hltf, Hlx, Hmbox1, Hmcn1, Hmcn2, Hmg20b, Hmga1, Hmga2, Hmgb1, Hmgb3, Hmgcl, Hmgcll1, Hmgcr, Hmgcs1,
Hmgn1, Hmgn2, Hmgn3, Hmmr, Hmox1, Hmox2, Hmx1, Hmx3, Hnf1a, Hnf1b, Hnf4a, Hnrnpa1, Hnrnpa2b1, Hnrnpf, Hnrnpk, Hnrnpll, Hnrnpr, Hnrnpu, Homer3, Hook2, Hook3, Hormad1, Hormad2, Hoxa1, Hoxa10,
Hoxa3, Hoxa4, Hoxa6, Hoxa9, Hoxb1, Hoxb3, Hoxb5, Hoxc4, Hoxc6, Hoxc8, Hoxd10, Hoxd13, Hoxd3, Hoxd8, Hpca, Hpcal4, Hpf1, Hpgd, Hpn, Hps1, Hps3, Hps4, Hps5, Hpse, Hrh1,
Hrh2, Hrh3, Hs1bp3, Hs3st1, Hs3st5, Hs3st6, Hs6st2, Hs6st3, Hscb, Hsd17b10, Hsd17b4, Hsd17b7, Hsd17b8, Hsd3b7, Hsdl2, Hsf1, Hsf2bp, Hsf4, Hsf5, Hsp90aa1, Hsp90ab1, Hspa12a, Hspa12b, Hspa1a, Hspa1l,
Hspa4l, Hspa5, Hspa8, Hspa9, Hspd1, Hspe1, Hspg2, Hsph1, Htatip2, Htatsf1, Htr1b, Htr1d, Htr4, Htr7, Htra3, Hunk, Hus1, Huwe1, Hvcn1, Hycc1, Hycc2, Hyi, Hykk, Hyls1, Hyou1,
Iah1, Iba57, Ica1l, Icam5, Ice1, Ice2, Id3, Idh1, Idh2, Idh3b, Idh3g, Idi1, Idnk, Ids, Idua, Iffo1, Ifi27, Ifi27l2a, Ifit1bl2, Ifitm10, Ifna1, Ifnar1, Ifnar2, Ifngr1, Ifngr2,
Ifrd1, Ifrd2, Ift122, Ift20, Ift22, Ift25, Ift46, Ift52, Ift54, Ift57, Ift74, Ift80, Ift81, Ift88, Igf1r, Igf2bp1, Igfbp4, Ighmbp2, Igkv6-29, Igsf10, Igsf11, Igsf21, Igsf3, Igsf8, Igsf9,
Igtp, Ihh, Ik, Ikbip, Ikbkb, Ikbke, Ikzf2, Ikzf3, Ikzf4, Ikzf5, Il10rb, Il11, Il11ra1, Il12rb2, Il13ra1, Il17b, Il1r1, Il1rapl2, Il20ra, Il27ra, Il31, Il3ra, Il4i1, Il4ra, Il6ra,
Il6st, Il7, Il9r, Ildr1, Ildr2, Ilf3, Ilk, Ilkap, Ilrun, Immp1l, Immp2l, Immt, Imp4, Impa1, Impa2, Impdh1, Impdh2, Inafm2, Inf2, Ing1, Ing2, Ing3, Inhca, Inip, Inka2,
Ino80, Ino80c, Ino80d, Inpp1, Inpp4a, Inpp4b, Inpp5e, Inpp5f, Inpp5j, Inpp5k, Insig1, Insig2, Insm1, Insr, Insrr, Ints1, Ints10, Ints11, Ints12, Ints14, Ints2, Ints3, Ints5, Ints6, Ints7,
Ints9, Intu, Invs, Ip6k2, Ipo13, Ipo4, Ipo8, Ipo9, Ipp, Iqank1, Iqcc, Iqce, Iqcg, Iqch, Iqgap2, Iqgap3, Iqsec1, Iqsec2, Irag1, Irag2, Irak1, Irak2, Irak3, Irf2, Irf2bp2,
Irf3, Irf6, Irf8, Irgm2, Irs2, Irx2, Irx6, Isca2, Iscu, Isl1, Islr, Ism2, Isoc1, Ist1, Isy1, Isyna1, Itfg1, Itfg2, Itga11, Itga2b, Itga3, Itga7, Itga8, Itgad, Itgal,
Itgb1, Itgb1bp1, Itgb3, Itgb3bp, Itgb4, Itgb8, Itgbl1, Itm2b, Itm2c, Itpa, Itpk1, Itpka, Itpr1, Itpr2, Itprid2, Itprip, Itpripl1, Izumo2, Izumo4, Jade1, Jade3, Jag1, Jak3, Jakmip3, Jarid2,
Jdp2, Jhy, Jkamp, Jmjd1c, Jmjd4, Jmjd6, Jmjd7, Josd2, Jph3, Jpt1, Jrkl, Jsrp1, Jtb, Jun, Jund, Kalrn, Kank4, Kansl1l, Kansl3, Kars1, Kat14, Kat6a, Kat6b, Katna1, Katnal1,
Katnip, Kazald1, Kbtbd12, Kbtbd2, Kbtbd3, Kbtbd4, Kbtbd6, Kbtbd8, Kcna2, Kcna4, Kcna6, Kcnab2, Kcnb1, Kcnb2, Kcnc2, Kcng1, Kcng2, Kcng3, Kcnh1, Kcnh2, Kcnh3, Kcnh6, Kcnh7, Kcnh8, Kcnip1,
Kcnip2, Kcnip3, Kcnj10, Kcnj11, Kcnj14, Kcnj15, Kcnj2, Kcnj4, Kcnj6, Kcnj8, Kcnk12, Kcnk18, Kcnk2, Kcnk3, Kcnk5, Kcnk6, Kcnk9, Kcnma1, Kcnmb1, Kcnn1, Kcnn2, Kcnq1, Kcnq3, Kcnq4, Kcnq5,
Kcns1, Kcnt1, Kcnt2, Kcp, Kctd1, Kctd10, Kctd13, Kctd15, Kctd17, Kctd18, Kctd19, Kctd2, Kctd20, Kctd21, Kctd3, Kctd7, Kctd9, Kdelr1, Kdelr2, Kdelr3, Kdg4, Kdm1b, Kdm2b, Kdm3a, Kdm4a,
Kdm4d, Kdm5a, Kdm6a, Kdm6b, Kdsr, Keap1, Khdrbs1, Khdrbs2, Khdrbs3, Khk, Khnyn, Kiaa0100, Kiaa0895, Kiaa1522, Kif11, Kif12, Kif13a, Kif16b, Kif17, Kif18a, Kif18b, Kif19a, Kif20b, Kif24, Kif2a,
Kif2b, Kif3b, Kif3c, Kif7, Kif9, Kifap3, Kifc2, Kifc3, Kin, Kirrel1, Kirrel2, Kirrel3, Kiss1r, Kit, Kitl, Kiz, Klc1, Klc3, Klf10, Klf11, Klf2, Klf3, Klf7, Klf9, Klhdc1,
Klhdc10, Klhdc4, Klhdc8b, Klhl10, Klhl11, Klhl12, Klhl13, Klhl15, Klhl17, Klhl18, Klhl2, Klhl22, Klhl26, Klhl28, Klhl32, Klhl34, Klhl35, Klhl36, Klhl7, Klk14, Klk8, Klre1, Klri1, Kmt2a, Kmt2d,
Kmt2e, Kmt5b, Kmt5c, Kndc1, Knl1, Knop1, Knstrn, Kntc1, Kpna2, Kpna6, Kpna7, Kpnb1, Kptn, Krabd3, Kras, Kremen2, Kri1, Krit1, Krt18, Krt42, Krt7, Krt80, Krt81, Krt82, Krt87,
Krtap4-13, Krtcap3, Ksr2, Kxd1, Ky, Kyat1, L1cam, L3hypdh, L3mbtl1, L3mbtl2, L3mbtl3, L3mbtl4, Lacc1, Lactb2, Lag3, Lage3, Lamb2, Lamc1, Lamc2, Lamc3, Lamp5, Lamtor1, Lamtor2, Lamtor3, Lamtor5,
Lancl1, Lancl2, Lap3, Large1, Large2, Larp4b, Lars2, Lasp1, Lat, Lats1, Lats2, Lax1, Layn, Lbhd2, Lbx1, Lbx2, Lca5, Lca5l, Lce3b, Lck, Lcmt2, Lcp1, Ldaf1, Ldah, Ldb2,
Ldha, Ldhc, Ldlrad3, Lefty1, Lekr1, Lemd1, Lep, Lepr, Leprot, Letm2, Letmd1, Lfng, Lgals3, Lgals7, Lgals8, Lgi3, Lgr5, Lhb, Lhcgr, Lhfpl2, Lhfpl5, Lhfpl6, Lhpp, Lhx1, Lhx2,
Lhx3, Lhx4, Lhx6, Lhx9, Lias, Lif, Lig1, Lig4, Lilrb4a, Lima1, Limch1, Limk2, Lims2, Lin28a, Lin52, Lin54, Lin7b, Lin9, Lingo1, Lingo2, Lins1, Lipg, Lipt1, Litaf, Llgl1,
Llph, Lman2l, Lmbr1, Lmbr1l, Lmbrd1, Lmf1, Lmf2, Lmln, Lmna, Lmnb2, Lmo2, Lmo3, Lmo4, Lmo7, Lmod1, Lmtk3, Lmx1a, Lnpep, Lnpk, Lnx2, Lonp2, Lonrf2, Loxl4, Lpar1, Lpar2,
Lpcat1, Lpcat2, Lpcat3, Lpgat1, Lpin1, Lpin2, Lpl, Lpp, Lratd1, Lrba, Lrch1, Lrch3, Lrch4, Lrfn1, Lrfn2, Lrfn3, Lrfn4, Lrfn5, Lrig1, Lrmda, Lrp1, Lrp11, Lrp3, Lrp4, Lrp8,
Lrpap1, Lrpprc, Lrr1, Lrrc1, Lrrc14, Lrrc15, Lrrc24, Lrrc27, Lrrc28, Lrrc36, Lrrc40, Lrrc42, Lrrc4b, Lrrc56, Lrrc57, Lrrc59, Lrrc61, Lrrc7, Lrrc71, Lrrc73, Lrrc75a, Lrrc8b, Lrrc8d, Lrrc8e, Lrrc9,
Lrrcc1, Lrrfip1, Lrrfip2, Lrriq3, Lrrk1, Lrrk2, Lrrn1, Lrsam1, Lrwd1, Lsamp, Lsm10, Lsm11, Lsm14b, Lsm2, Lsm3, Lsm4, Lsm5, Lsm7, Lsm8, Lsp1, Lss, Lta4h, Ltb, Ltbp1, Ltbp2,
Ltbp4, Ltbr, Ltk, Ltv1, Luc7l, Luc7l2, Luc7l3, Lurap1, Luzp1, Lxn, Ly6h, Ly75, Lyar, Lynx1, Lypd1, Lypd3, Lypd4, Lypd6, Lypla1, Lypla2, Lyplal1, Lyrm1, Lyrm4, Lyrm9, Lyset,
Lysmd2, Lysmd3, Lysmd4, Lyzl6, Lzic, Lztfl1, Lztr1, Lzts1, Lzts2, M6pr, Mab21l2, Macf1, Macrod2, Macroh2a1, Mad1l1, Mad2l2, Madd, Maea, Maf1, Maff, Mafk, Mag, Mageb3, Maged2, Mageh1,
Magi1, Magi2, Magi3, Magohb, Magt1, Maip1, Mak, Mak16, Mal, Mal2, Malsu1, Maml3, Mamld1, Mamstr, Man1b1, Man2b2, Man2c1, Manba, Maneal, Manf, Maob, Map1a, Map1lc3b, Map2k2, Map2k3,
Map2k7, Map3k11, Map3k12, Map3k14, Map3k15, Map3k3, Map3k5, Map3k6, Map3k7, Map3k8, Map3k9, Map4k2, Map4k4, Map4k5, Map6, Map7, Map7d1, Mapda, Mapk11, Mapk13, Mapk14, Mapk3, Mapk4, Mapk7, Mapk8,
Mapk8ip2, Mapk8ip3, Mapk9, Mapkap1, Mapkapk3, Mapkapk5, Mapkbp1, Mapre1, Mapre2, Marchf10, Marchf2, Marchf4, Marchf6, Marchf8, Mars1, Mars2, Marveld3, Maskbp3, Mast1, Mast2, Mast3, Mastl, Mat2a, Mat2b, Matcap1,
Matk, Matn4, Matr3, Mb, Mb21d2, Mbd3, Mbd4, Mbd5, Mbd6, Mblac2, Mbnl1, Mbnl3, Mboat1, Mboat7, Mbp, Mcam, Mcc, Mccc1, Mccc2, Mcemp1, Mcf2l, Mcfd2, Mcidas, Mcm10, Mcm2,
Mcm3ap, Mcm4, Mcm6, Mcm8, Mcmdc2, Mcoln1, Mcoln3, Mcph1, Mcrip1, Mcrip2, Mctp2, Mcts2, Mcu, Mcub, Mcur1, Mdc1, Mdfi, Mdga1, Mdh2, Mdk, Mdm2, Mdn1, Mdp1, Me2, Me3,
Meaf6, Mecom, Mecr, Med1, Med10, Med12l, Med13l, Med15, Med16, Med21, Med22, Med25, Med28, Med30, Med31, Med6, Med8, Med9, Medag, Mef2a, Mef2b, Mef2c, Mef2d, Megf8, Mei1,
Mei4, Meig1, Meiob, Meioc, Meiosin, Meis1, Meis2, Meis3, Melk, Memo1, Mertk, Mesd, Metap1d, Metrn, Metrnl, Mettl13, Mettl14, Mettl15, Mettl16, Mettl17, Mettl18, Mettl2, Mettl21a, Mettl23, Mettl25,
Mettl25b, Mettl28, Mettl3, Mettl4, Mettl5, Mettl6, Mettl8, Mex3a, Mex3b, Mex3c, Mex3d, Mfap2, Mfap3, Mfap3l, Mfhas1, Mfn1, Mfng, Mfsd2b, Mfsd6l, Mfsd8, Mga, Mgarp, Mgat1, Mgat2, Mgat3,
Mgat4b, Mgll, Mgme1, Mgmt, Mgst3, Mia2, Mia3, Mical2, Micu1, Mid1ip1, Mid2, Mideas, Midn, Mief1, Mien1, Mier1, Mier2, Mif4gd, Miga1, Miga2, Miip, Mims1, Mims2, Minar1, Mindy2,
Mindy3, Mipol1, Mis12, Mis18a, Mis18bp1, Misp, Mitd1, Mix23, Mkks, Mknk1, Mknk2, Mkrn2, Mks1, Mkx, Mlf1, Mlf2, Mlh1, Mlh3, Mllt1, Mllt10, Mllt3, Mlx, Mlxipl, Mmaa, Mmadhc,
Mmd, Mmd2, Mmel1, Mmgt2, Mmp11, Mmp14, Mmp16, Mmp23, Mmp28, Mms19, Mms22l, Mnmip1, Mnt, Mnx1, Moap1, Mob1a, Mob1b, Mob3a, Mob3c, Mocs1, Mocs2, Mogat1, Mogat2, Mogs, Mon1a,
Mon1b, Morc2a, Morc4, Morf4l1, Morf4l2, Morn1, Morn2, Morn5, Mosmo, Mov10, Mov10l1, Mpc1, Mpc2, Mpdu1, Mpg, Mphosph6, Mphosph9, Mplkip, Mplkipl1, Mpnd, Mpp2, Mpp3, Mpped1, Mprip, Mpv17l,
Mpv17l2, Mpz, Mre11a, Mri1, Mrln, Mrm1, Mrm3, Mrnip, Mroh1, Mroh8, Mrpl12, Mrpl14, Mrpl18, Mrpl19, Mrpl2, Mrpl20, Mrpl21, Mrpl28, Mrpl30, Mrpl33, Mrpl38, Mrpl39, Mrpl41, Mrpl42, Mrpl44,
Mrpl45, Mrpl47, Mrpl49, Mrpl51, Mrpl52, Mrpl54, Mrpl55, Mrpl58, Mrpl9, Mrps11, Mrps12, Mrps15, Mrps16, Mrps18a, Mrps2, Mrps21, Mrps22, Mrps23, Mrps25, Mrps27, Mrps33, Mrps5, Mrps7, Mrps9, Mrrf,
Mrtfa, Mrtfb, Mrto4, Msantd3, Msc, Msh3, Msh4, Msh5, Msi1, Msl1, Msl2, Msl3, Msmo1, Msn, Msrb2, Msrb3, Msto1, Mt1, Mt2, Mta1, Mta2, Mta3, Mtarc2, Mtch1, Mtch2,
Mtcl1, Mtcp1, Mtdh, Mterf3, Mtf1, Mtfr1, Mtg1, Mtg2, Mthfd1, Mthfd2l, Mthfr, Mthfs, Mthfsd, Mthfsl, Mtif2, Mtm1, Mtmr10, Mtmr14, Mtmr2, Mtmr3, Mtmr4, Mtmr7, Mtor, Mtr, Mtres1,
Mtrf1l, Mtrr, Mtss1, Mtss2, Mttp, Mturn, Mtus1, Mtus2, Mtx1, Mtx3, Mul1, Mus81, Mutyh, Mvb12b, Mxd1, Mxra7, Myadm, Myb, Mybbp1a, Mybl2, Mybpc2, Myc, Mycbp, Mycn, Myd88,
Mydgf, Myef2, Myh10, Myh11, Myh14, Myh7b, Myh9, Myl12a, Myl2, Myl4, Myl6, Myl6b, Myl9, Mylk, Mymk, Myo15a, Myo18a, Myo18b, Myo19, Myo1b, Myo1c, Myo1f, Myo3a, Myo5a, Myo5b,
Myo6, Myo7a, Myo9b, Myof, Myog, Myorg, Myrf, Mysm1, Myt1l, Myzap, Mzt2, N4bp2, N4bp2l1, N4bp3, Naa10, Naa11, Naa12, Naa15, Naa30, Naa35, Naa38, Naa40, Naa50, Naa60, Nab1,
Nabp1, Nabp2, Nacad, Nacc2, Nadk, Nadk2, Nadsyn1, Naga, Nagk, Nagpa, Nags, Nalf1, Nanos1, Nans, Napa, Napb, Napepld, Narf, Nat3, Nat8f1, Nat8f4, Nat9, Nav1, Nav2, Naxd,
Naxe, Nbas, Nbea, Nbeal1, Nbeal2, Nbl1, Nbr1, Ncam2, Ncan, Ncapd2, Ncapg, Ncapg2, Ncaph, Ncaph2, Ncbp1, Ncbp2, Ncbp2as2, Nceh1, Nckap5l, Nckipsd, Ncln, Ncmap, Ncoa4, Ncoa7, Ncor2,
Ncstn, Ndc1, Ndc80, Nde1, Ndfip2, Ndor1, Ndrg1, Ndrg3, Ndufa11, Ndufa12, Ndufa13, Ndufa5, Ndufa6, Ndufa8, Ndufab1, Ndufaf4, Ndufaf5, Ndufaf6, Ndufaf7, Ndufb11, Ndufb2, Ndufb3, Ndufb5, Ndufb6, Ndufb8,
Ndufb9, Ndufc1, Ndufc2, Ndufs1, Ndufs2, Ndufs3, Ndufs6, Ndufs7, Ndufs8, Ndufv1, Ndufv2, Nebl, Necab1, Necab2, Necab3, Necap1, Necap2, Nectin3, Nectin4, Nedd9, Nefl, Nefm, Negr1, Neil3, Nek1,
Nek10, Nek11, Nek2, Nek3, Nek4, Nelfa, Nelfb, Nelfcd, Nelfe, Nell1, Nemp1, Nemp2, Net1, Neu1, Neurl1a, Neurl1b, Neurl4, Neurod1, Neurog1, Nexn, Nf1, Nf2, Nfam1, Nfasc, Nfat5,
Nfatc2, Nfatc2ip, Nfe2l1, Nfe2l2, Nfe2l3, Nfia, Nfib, Nfic, Nfix, Nfkb1, Nfkb2, Nfkbib, Nfkbid, Nfkbie, Nfkbiz, Nfs1, Nfu1, Nfx1, Nfxl1, Nfyb, Ngb, Ngdn, Ngly1, Nherf1, Nherf4,
Nhs, Nhsl2, Niban1, Niban2, Nicol1, Nif3l1, Nifk, Nipa2, Nipal2, Nipal3, Nipbl, Nipsnap1, Nisch, Nit1, Nkain4, Nkapl, Nkd2, Nkiras1, Nkiras2, Nkpd1, Nkrf, Nkx1-1, Nkx1-2, Nkx2-2, Nkx3-1,
Nlgn2, Nlgn3, Nlk, Nln, Nmb, Nmbr, Nmd3, Nme1, Nme2, Nme3, Nme4, Nmnat1, Nmnat2, Nmnat3, Nmt2, Nmu, Nnat, Nnt, Noa1, Nob1, Nobox, Noc3l, Noc4l, Nod1, Nog,
Nol10, Nol12, Nol3, Nol4l, Nol8, Nolc1, Nomo1, Nop14, Nop2, Nop53, Nop58, Nos1, Nos1ap, Nos3, Nosip, Notch1, Noto, Notum, Nova2, Nox4, Npas1, Npas2, Npas4, Npb, Npc1,
Npdc1, Npepl1, Npffr1, Nphp1, Nphp3, Nphp4, Nphs1, Nphs2, Npl, Npm1, Npnt, Npr2, Npr3, Nprl2, Npy, Npy5r, Nqo2, Nr1d1, Nr1h2, Nr1h4, Nr2c1, Nr2c2, Nr2e1, Nr2f1, Nr2f2,
Nr2f6, Nr3c2, Nr4a1, Nr4a2, Nr6a1, Nradd, Nras, Nrbf2, Nrdc, Nrep, Nrf1, Nrg3, Nrg4, Nrip3, Nrk, Nrm, Nrn1, Nrp2, Nrros, Nrsn1, Nrsn2, Nrxn1, Nrxn2, Nsd2, Nsd3,
Nsf, Nsl1, Nsmce1, Nsmce2, Nsmce3, Nsmf, Nsun3, Nsun5, Nsun6, Nsun7, Nt5c, Nt5c1a, Nt5c3, Nt5c3b, Nt5dc1, Nt5e, Nt5m, Ntaq1, Ntf5, Nthl1, Ntm, Ntn3, Ntn4, Ntn5, Ntng1,
Ntpcr, Ntrk3, Ntsr1, Nuak2, Nub1, Nubp1, Nubp2, Nubpl, Nucb2, Nucleolin, Nudc, Nudcd1, Nudcd2, Nudt1, Nudt14, Nudt16, Nudt18, Nudt2, Nudt22, Nudt3, Nudt6, Nudt8, Nudt9, Nuf2, Nufip2,
Numa1, Numbl, Nup107, Nup133, Nup153, Nup155, Nup188, Nup210, Nup214, Nup35, Nup37, Nup50, Nup93, Nusap1, Nxn, Nxnl2, Nxpe3, Nxph1, Nxph4, Nxt1, Nxt2, Nynrin, Oard1, Oas3, Oasl1,
Oasl2, Oaz1, Oaz2, Obox6, Obsl1, Oc90, Ocel1, Ociad1, Ociad2, Ocrl, Ocstamp, Odad1, Odad4, Odf2, Odf2l, Odr4, Ofd1, Ogdhl, Ogfod1, Ogfod2, Ogfod3, Ogfr, Ola1, Olfml2a, Olfml2b,
Olig1, Oma1, Onecut1, Onecut2, Ooep, Opa1, Opa3, Opcml, Ophn1, Oprd1, Optn, Or10ad1b, Or10ak13, Or2b11, Or4f59, Or4x6, Or51d1, Or5ak24, Or5b105, Or6c69, Or6d12, Or6x1, Or7e175, Or7g29, Or8b43,
Or8b52, Orai2, Orai3, Orc1, Orc2, Orc3, Orc4, Orc5, Orc6, Ormdl1, Ormdl2, Osbp2, Osbpl10, Osbpl1a, Osbpl5, Osbpl9, Oscp1, Osgep, Osgin2, Osmr, Ost4, Ostm1, Otop1, Otop3, Otp,
Otub2, Otud5, Otud6b, Otud7b, Otulinl, Otx1, Ovca2, Ovol2, Oxld1, Oxnad1, Oxr1, Oxsm, Oxtr, P2rx4, P2rx5, P2ry2, P3h2, P4ha2, P4ha3, P4htm, Pa2g4, Pabir1, Pabir2, Pabpc1, Pabpc1l,
Pabpc2, Pabpc4, Pabpc4l, Pabpn1, Pacrg, Pacrgl, Pacs1, Pacsin1, Pacsin3, Padi2, Padi3, Padi4, Pafah1b3, Pafah2, Pag1, Pagr1a, Paics, Paip2, Paip2b, Pak1, Pak1ip1, Pak3, Pak4, Pak6, Pakap,
Palb2, Palld, Palm, Palm3, Palmd, Pals2, Pam, Pan3, Pank1, Pank4, Paox, Pappa2, Paqr3, Paqr4, Paqr5, Paqr6, Paqr7, Pard3b, Parg, Park7, Parm1, Parn, Parp11, Parp2, Parp3,
Parp4, Parp6, Parp8, Parp9, Parpbp, Pars2, Parva, Pask, Pate2, Pate9, Patj, Patz1, Pax2, Pax4, Pax5, Pax7, Pax8, Paxbp1, Paxx, Pbk, Pbld1, Pbld2, Pbrm1, Pbx2, Pbx3,
Pbx4, Pcbp3, Pcbp4, Pcca, Pcdh11x, Pcdh17, Pcdh18, Pcdh19, Pcdh7, Pcdh9, Pcdhac1, Pcdhgb4, Pcdhgc3, Pcdhgc4, Pced1b, Pcgf1, Pcgf2, Pcgf5, Pcid2, Pcif1, Pcm1, Pcmt1, Pcmtd1, Pcna, Pcnx1,
Pcnx2, Pcnx3, Pcnx4, Pcolce, Pcsk1n, Pcsk2, Pcsk4, Pcsk6, Pcsk7, Pcyox1, Pcyt1a, Pcyt2, Pdap1, Pdcd11, Pdcd2, Pdcd2l, Pdcd4, Pdcd5, Pdcd6, Pdcl3, Pde10a, Pde11a, Pde4a, Pde4b, Pde4c,
Pde4d, Pde4dip, Pde5a, Pde8a, Pde8b, Pde9a, Pdgfa, Pdgfb, Pdgfc, Pdgfra, Pdgfrb, Pdha1, Pdhb, Pdia4, Pdia6, Pdik1l, Pdilt, Pdk2, Pdk3, Pdlim2, Pdlim4, Pdp2, Pdpk1, Pdss1, Pdss2,
Pdxdc1, Pdxk, Pdxp, Pdzd7, Pdzrn3, Pea15a, Pebp1, Pecr, Peds1, Peg10, Pelp1, Penk, Per1, Per2, Perp, Pet117, Pex1, Pex10, Pex11b, Pex12, Pex13, Pex16, Pex3, Pex5, Pex5l,
Pex7, Pfas, Pfdn2, Pfdn4, Pfdn6, Pfkfb2, Pfkfb3, Pfkfb4, Pfkl, Pfkp, Pfn1, Pfn2, Pfn4, Pgam5, Pgap2, Pgap3, Pgap4, Pgf, Pgk1, Pgls, Pgm2, Pgm3, Pgm5, Pgpep1, Pgrmc1,
Pgrmc2, Pgs1, Phactr2, Phactr3, Phax, Phb2, Phc2, Pheta2, Phf1, Phf12, Phf13, Phf14, Phf19, Phf2, Phf21a, Phf23, Phf3, Phf5a, Phf7, Phf8, Phip, Phka1, Phkb, Phkg1, Phkg2,
Phlda1, Phlda2, Phldb1, Phldb2, Phospho1, Phospho2, Phrf1, Phyh, Phykpl, Pi4k2b, Pi4ka, Pianp, Pias3, Pias4, Picalm, Pick1, Pid1, Pidd1, Pierce2, Piezo1, Piezo2, Pigb, Pigk, Pigl, Pigm,
Pigp, Pigt, Pigv, Pigw, Pigyl, Pigz, Pih1d1, Pik3ap1, Pik3c2a, Pik3cb, Pik3cd, Pik3ip1, Pik3r1, Pik3r2, Pik3r3, Pik3r4, Pik3r5, Pik3r6, Pim2, Pimreg, Pinx1, Pip4k2b, Pip4k2c, Pip4p1, Pip5k1c,
Pisd, Pithd1, Pitpnb, Pitpnc1, Pitpnm1, Pitpnm2, Pitpnm3, Pitrm1, Pitx2, Pitx3, Piwil1, Piwil4, Pkdcc, Pkdrej, Pkia, Pkib, Pkig, Pklr, Pkm, Pkn1, Pkn2, Pkn3, Pknox2, Pkp2, Pla2g12a,
Pla2g2c, Pla2g4d, Pla2g6, Plaa, Plaat1, Plaat3, Plag1, Plagl1, Plau, Plaur, Plcb2, Plcb3, Plcb4, Plcd3, Plce1, Plch2, Plcxd2, Pld1, Pld2, Pld3, Pld5, Plec, Plek2, Plekha2, Plekha4,
Plekha7, Plekhb2, Plekhd1, Plekhf1, Plekhg2, Plekhg4, Plekhg5, Plekhh1, Plekhh3, Plekhm3, Plekho2, Plgrkt, Plin2, Plin4, Plin5, Plk1, Plk3, Pllp, Plod1, Plod2, Plod3, Plp2, Plpbp, Plpp2, Plpp4,
Plpp5, Plpp6, Plpp7, Plppr1, Plppr3, Plppr4, Plrg1, Pls1, Plscr1, Plscr3, Plxna2, Plxna3, Plxnb1, Plxnc1, Pmaip1, Pmch, Pmm1, Pmp22, Pmpca, Pmpcb, Pms1, Pms2, Pmvk, Pnck, Pnkd,
Pnkp, Pnldc1, Pnlip, Pnma2, Pnma3, Pnma8b, Pnmt, Pno1, Pnpla2, Pnpla7, Pnpt1, Pnrc1, Pnrc2, Poc5, Podxl2, Pofut2, Pogk, Poglut1, Poglut3, Pola1, Pola2, Polb, Pold1, Pold2, Pold3,
Poldip2, Pole, Pole2, Polg2, Polh, Poli, Polk, Poln, Polr1a, Polr1d, Polr1g, Polr2b, Polr2d, Polr2e, Polr2f, Polr2h, Polr2i, Polr2j, Polr2l, Polr2m, Polr3a, Polr3d, Polr3g, Polr3gl, Polr3h,
Polrmt, Pom121l2, Pomc, Pomgnt1, Pomk, Pomp, Pomt1, Pop5, Popdc1, Popdc3, Pou2af3, Pou2f1, Pou2f2, Pou4f3, Pou5f1, Ppa1, Ppa2, Ppara, Ppard, Ppat, Ppcs, Ppdpf, Ppfia1, Ppfia2, Ppfibp1,
Ppfibp2, Pphln1, Ppib, Ppic, Ppid, Ppie, Ppif, Ppih, Ppil3, Ppil4, Ppil6, Ppip5k1, Ppm1a, Ppm1e, Ppm1f, Ppm1m, Ppp1cc, Ppp1r12c, Ppp1r13b, Ppp1r13l, Ppp1r14bl, Ppp1r15a, Ppp1r16a, Ppp1r16b, Ppp1r18,
Ppp1r1a, Ppp1r1b, Ppp1r21, Ppp1r26, Ppp1r35, Ppp1r36, Ppp1r3c, Ppp1r7, Ppp1r8, Ppp1r9b, Ppp2r1a, Ppp2r1b, Ppp2r2a, Ppp2r2b, Ppp2r3d, Ppp2r5e, Ppp3ca, Ppp3cc, Ppp3r1, Ppp4r1, Ppp4r3b, Ppp4r4, Ppp6r1, Pprc1, Ppt2,
Ppwd1, Pqbp1, Pradc1, Prag1, Pramel1, Prcd, Prcp, Prdm1, Prdm11, Prdm12, Prdm13, Prdm15, Prdm16, Prdm5, Prdm6, Prdx1, Prdx2, Prdx3, Prdx5, Preb, Prelid1, Prelid3b, Prepl, Prex1, Prickle1,
Prickle3, Primpol, Prkaa1, Prkab1, Prkaca, Prkag2, Prkag3, Prkar1b, Prkar2a, Prkar2b, Prkca, Prkcb, Prkcd, Prkce, Prkcg, Prkch, Prkcq, Prkcz, Prkd2, Prkdc, Prkg1, Prkg2, Prkrip1, Prkx, Prm2,
Prmt2, Prmt7, Prn, Prnp, Prodh, Prok2, Prokr2, Prom2, Prorsd1, Pros1, Prox1, Prpf19, Prpf3, Prpf38a, Prpf38b, Prpf39, Prpf40a, Prpf40b, Prpf8, Prpsap1, Prpsap2, Prr12, Prr14l, Prr16, Prr29,
Prr3, Prr36, Prr7, Prr9, Prrc2b, Prrg1, Prrg2, Prrg3, Prrg4, Prrt1b, Prrt2, Prrt3, Prrt4, Prrx2, Prss16, Prss23, Prss35, Prss36, Prss40, Prss44, Prss46, Prss48, Prss50, Prtn3, Prune2,
Prxl2a, Prxl2c, Psd2, Psd3, Psd4, Psen1, Psen2, Psma1, Psma4, Psma6, Psma7, Psma8, Psmb1, Psmb2, Psmb3, Psmb4, Psmb7, Psmb9, Psmc2, Psmc4, Psmd1, Psmd12, Psmd13, Psmd14, Psmd2,
Psmd3, Psmd4, Psmd5, Psmd6, Psmd8, Psmd9, Psme1, Psme2, Psme3, Psme4, Psmg1, Psmg2, Psph, Pstk, Ptbp1, Ptbp2, Ptbp3, Ptcd1, Ptcd2, Ptcd3, Ptch1, Ptch2, Ptchd1, Ptdss2, Ptf1a,
Ptger1, Ptger4, Ptges3, Ptges3l, Ptgr3, Ptgs2, Pth1r, Ptk2b, Ptov1, Ptp4a1, Ptp4a2, Ptpa, Ptpdc1, Ptpn1, Ptpn13, Ptpn14, Ptpn18, Ptpn21, Ptpn22, Ptpn23, Ptpn3, Ptpn4, Ptpn5, Ptpn9, Ptpra

Transcription factor: Btaf1 (B-TFIID TATA-box binding protein associated factor 1)
